aspartate biosynthetic process (GO:0006532)
Drosophila melanogaster, FlyEnrichr library GO Biological Process GeneRIF

Set type: genes linked to the term through PubMed papers that mention both

Genes (10):
- Scr (Sex combs reduced)
- otu (ovarian tumor)
- hh (hedgehog)
- Nmdar1 (NMDA receptor 1)
- trp (transient receptor potential)
- AGO1 (Argonaute-1)
- CG3251 (uncharacterized protein)
- ninaE (neither inactivation nor afterpotential E)
- VGlut (Vesicular glutamate transporter)
- Csas (CMP-sialic acid synthase)
